Factor: ZNF513 (zinc finger protein 513)
Species: Homo sapiens
Database: ChIP-Atlas target genes
Method: ChIP-seq peaks within 1 kb of the transcription start site, averaged over public experiments; at most 1,000 genes are listed

Genes ranked by mean peak score (1000):
CHIC1, LGI4, KCNMA1, PDZD9, TSC22D4, NAP1L5, RASD2, SETSIP, ZNF148, HLA-F, LRRC8B, MEF2C, EMX2, PTPN4, HDDC2, HNRNPU, MAN1A2, RC3H1, MANF, TFAP2A, NR2F2, ALMS1, LACTBL1, ERFL, CERS6,
TCF4, TRPC1, CNOT4, ATG101, LIF, PHF23, EXOSC8, NPAS1, IGF2BP3, TUBA1C, DYRK1A, CRTC1, RGS10, SNAP47, JMJD4, HRC, RC3H2, SFXN2, ARL3, ZNF462, FRAT1, TTC5, ERG, MTRNR2L2, ATXN10,
KCTD3, CDK18, VCPIP1, C8orf44-SGK3, PFKM, SHOX2, GRWD1, PABIR3, PABIR2, KCTD15, PHIP, SPRY2, RUVBL2, GYS1, MYL12A, ERICH6, STT3B, THAP10, LRRC49, MTRNR2L8, MCTP1, PHF21A, CNOT3, FAM149B1, ECD,
SETD1B, SLC4A8, GALNT6, RTN4, NEDD4, DLX1, WWTR1, HOXB4, SMAP2, TBC1D1, MAML3, AEBP2, FRAT2, ZFHX2, PTPRD, TMEM114, PIP4K2A, TNKS, CREBRF, EIF4EBP1, BPTF, PPP1R3B, PALS2, PCGF6, FBRS,
GLI3, RFX3, MEIS2, WIF1, MARK1, GCNT1, IFNAR1, NUDT5, CDC123, HAX1, TMEM132B, UBN2, CLDND2, NME8, SNRNP25, POLR3K, TRAPPC4, RPS25, RAPGEF2, DDI2, PAXBP1, AKT1S1, P3H1, ANP32D, EPS15,
SMG1, JPH1, CDC73, MRPS34, EME2, TMBIM4, ZBTB37, HEXB, PAFAH2, NR2C2, PLCH2, TTC33, SOX12, RBMS1, ALG5, EID1, ZNF771, PPP2R3A, BICRA, IPO8, QKI, ESCO1, CNIH4, EMC8, COX4I1,
INO80, FGF5, ME1, RBPMS, C1orf21, KIAA1755, CHST3, CCDC34, PHF12, UNK, WDTC1, RBM25, GOSR1, TXNIP, RREB1, CACNB4, YWHAB, ARID1B, JARID2, TBC1D12, LTA4H, FABP6, ZNF860, OSBPL10, MAP1B,
COL13A1, CACNG5, PBX1, TSHZ3, ZIC2, TRIM33, ZNF513, SHOC2, OVOL2, BBIP1, ZMYND15, CXCL16, SEMA4D, MACIR, FGGY, DEK, ADGRL2, TRIM52, FOXF1, SLC25A45, JAK1, MINK1, SLC25A32, DCAF13, TAS1R2,
MRPL20, TM9SF3, PYM1, ADAMTS9, DCTN4, PHF3, RAB6B, DIPK2A, SRC, EDARADD, POPDC1, SH3BP5, SEC24B, ITPR1, C1QTNF2, TTYH1, GRK3, TFDP1, POLI, TBC1D9, SIRT1, SAMD4A, LEKR1, YAP1, SP3,
MDGA1, GABARAPL1, ZNF444, ZNF423, NOG, AP2A1, UBE2Q1, XPR1, CEMIP2, FOXB1, EGR3, PCDH10, CCP110, CARMIL1, UTP3, XPO1, FOXD1, CABLES1, RTN1, ABCC8, KCTD1, LHX2, CORO1A, IQUB, IRX3,
DACT3, VDR, THAP12, GVQW3, TNFRSF9, HNRNPLL, SYNJ1, PROCA1, SLC35B3, NDUFB8, TAPBP, PPP1R18, ZNF700, GLDC, B4GALT6, STX16, FBXO41, SATB1, PPP1R3F, RCOR3, ALG13, SNX15, PSMG1, NAA38, CHD3,
DLK2, DLX5, ZNF773, PRDM10, CCNC, GTF2I, MAP2K2, PLEKHA5, SH2B1, TRIM24, SLC35A3, POLR2J3, ASH1L, ZNF704, BMI1, ABI2, RUNDC1, PTGES3L-AARSD1, PTGES3L, RGL2, NCOA2, JAK2, SPAG6, PBX2, DNAJC6,
LPP, CDC14A, TASP1, HERC1, CCNI, SETD7, GRHL3, SOWAHD, WDR74, FAM13A, RND1, XPNPEP2, PRR3, GNL1, ANKRD17, SMARCAL1, RALA, MAP2K5, TRAPPC9, IER5, SH3RF1, GZF1, PSMA1, PDE3B, SMG9,
MYOCD, TIAL1, MEMO1, TTI1, RPRD1B, WBP1L, TPM4, DBNDD2, ANKRD13B, SPRY3, TTBK2, PLEKHG1, CEP135, MBD1, POLR3E, VNN2, STON1-GTF2A1L, STON1, KCNB1, DCLK1, MTAP, SMARCA5, CTBP2, WDR12, LIN37,
CARF, XRCC1, ACVR1, SRSF2, MFSD11, ZBTB45, TRIM46, KRTCAP2, PRMT5, ZNF81, NDUFS7, LMO4, IPO4, GALK2, COPS2, ZNF521, NPDC1, RAB5A, EFHB, ZNF713, TEX19, CUL4B, GTF3C6, GBA1, VAV2,
PRDM16, C2, INTS3, FBXO11, TXNL1, PARP8, FAXC, TAB1, FRA10AC1, CSK, MICALL1, LDB1, DDX41, CARHSP1, RBBP5, NREP, PDE4C, CCDC61, EP300, ACBD3, SRSF7, ETS2, SRSF3, BMP7, NEUROG2,
STAU1, RNF217, SF3A3, LHX4, THEMIS2, NEXN, SHANK1, PRR5L, PLEKHH2, NPM3, ATPAF1, PLAG1, CHCHD7, SAMD4B, CAMKK1, THSD7B, GCLC, NUP155, TOB1, SYDE2, CPEB4, ZNF285, STRBP, RNF31, PSME2,
PLPP3, PHGDH, USP22, RRP12, TMEM64, HOXB13, LIG4, ABHD13, KIF1B, KSR2, COX16, FZD2, RPL39, DDX17, WDFY3, NDUFS3, MACROH2A2, KBTBD4, RIMS1, MSRB3, RAB4A, ZMPSTE24, ERICH2, IL10RB, NUF2,
DRC8, RIN2, NOM1, MEIS3, LUC7L2, FMC1-LUC7L2, FMC1, TSHZ2, PKM, IRF2, VEGFA, SLC22A23, XPC, SEPTIN11, LSM3, TCEA2, PKIA, NOL7, GATA6, GGPS1, CRBN, CDK19, ARID4B, AMD1, TTLL6,
TERF1, DUS2, DDX28, NIPBL, ZDHHC14, SCAMP4, P2RX5, G0S2, ASH2L, ADAT3, BRWD1, AP1G1, YY1, SMG8, QSOX1, ZBTB24, EIF2S1, ATP6V1D, RAB8A, SELL, POU3F2, ATXN1, ILF3, GTPBP3, SPEF2,
SPRYD7, SLC12A2, MAD1L1, WEE1, GNG12, ITPRID2, PRRT3, CACNA1S, RBM3, IKZF2, FECH, GSTA4, FLT1, NOS1, DUS1L, GTF2H4, FEZF1, C12orf76, ZNF830, DPAGT1, DDX3X, CCT6B, MED23, TSLIG1, TSHZ1,
RBBP4, RGS16, TSPYL2, GALE, CASC3, FBXW4, SFXN3, PDZD7, CCDC66, WNT10B, USP48, RPL37, RGS9, MDN1, GABPB2, WLS, TFPT, PRPF31, ITGA3, PDCL, RAP1GAP2, IFRD2, ERCC3, SKAP2, LAMTOR4,
TRIP4, SMPD1, H4C15, H4C14, ZFP36L1, SYN3, DYRK1B, ST3GAL2, HK1, ELP5, CTDNEP1, TIMM8A, MTF2, IFT27, VWA7, PRM3, FOXD4L4, EPHX2, MDFIC, RPS7, RPL11, STON2, BCO2, SLC35E2A, GNB2,
UCKL1, LOC730183, TIMM44, ZC3HC1, TIGD1, EIF4E2, TRIP6, SLC25A28, CNR1, DLC1, STAT6, ST3GAL1, CFAP418, NCOA7, ZMYM2, CUX2, TRUB1, NDUFS5, GALNT7, MTPN, LUZP6, ACOXL, TM9SF4, SLC35E2B, CREB5,
C17orf75, TMEM168, VMAC, NDUFA11, UBB, MYO5A, EOLA2, FOXO3, TTL, IL18R1, WDR24, VPS25, PEX6, SLC22A17, NME1-NME2, NME1, TRIM44, H4C12, ZNF292, TOMM70, PNKP, LNP1, GOLGB1, TEFM, COL1A2,
PTPN13, DPP9, AMMECR1, AGTRAP, NCOR2, CCDC117, TRMO, B4GALT1, RABGAP1L, LIN7B, TMEM164, BMP4, TSC22D3, PAX6, LAMP1, NFATC2, MEA1, SCUBE3, MLKL, NEO1, NRL, DCAF11, H4C11, GTF2H2C_2, BIRC5,
BOC, RBMX2, GMCL1, RFX1, RNF182, GTF2H2, ACTB, UBR5, TMEM259, KPNB1, C19orf53, UBE2L3, PDE4A, PEX3, MED13L, CD2AP, ADAT2, CEP170B, UBXN7, STK40, AP3S2, SPRING1, SHKBP1, RNFT2, DYNC1I2,
CCAR2, RPL28, SLC29A4, CYFIP1, ANO8, STOML1, ECE1, VPS26A, TBX6, C6orf118, WASF2, PRPF40A, POLD4, EIF2D, DUSP26, ARL6IP6, ZNF524, IBA57, FIZ1, TMEM191B, PRCD, KIAA0040, JAM2, ZKSCAN2, NECAP1,
BTBD10, ZNF212, DKK2, CHMP4B, BPNT1, NR2F1, CA11, CDK5RAP1, WBP2, SMG7, PYROXD2, ZNF829, ZNF568, ZHX2, WAC, MRPL44, CWC25, PNKD, PKD2, PCMT1, HEXIM1, AAMP, ZNF48, KANSL3, PLEKHG2,
PANK4, GPR88, CCDC59, C5orf15, GFRA1, RDH14, LNPEP, HOXA5, SOX21, MRPS33, KXD1, PURA, MRPS31, ZNF419, SKIC2, NELFE, ELK4, SEPTIN8, RAB11FIP2, ARHGEF17, NDUFAF5, IWS1, ESF1, DENND4B, SHF,
BANP, SPG21, RAMAC, NCDN, MRPL53, KIAA0319L, BRD3OS, RAB35, CAPN10, BTN3A1, GOLGA3, SCYL3, ZBTB9, CALCOCO1, LRRC59, COPS7A, NAT10, DPY19L2, PDS5A, WDR26, RPL5, SAR1B, FBN2, FAM110A, NME9,
MYNN, CDT1, AFG1L, SIRT4, NUP153, HEATR5A, NTN1, LIMK2, ZNF335, FAM43A, DESI2, RPS19, TBL3, ITGB3BP, EFCAB7, MORF4L1, KNL1, RASSF2, BRD4, YBX3, PPP4R3B, NOL12, ZGPAT, MPV17L2, KHNYN,
CBLN3, ARFRP1, GPR137B, ZNF793, NBPF1, SCFD1, SCARA3, ZNF221, TRERF1, H4C3, GTF3C3, GNAS, ELP3, DSE, DCAF10, IQSEC3, SMPD3, CRYBG3, ZBTB20, MAGOHB, LSR, PROX1, SMARCD1, PRCC, MEX3C,
ZBTB6, UBE2E1, TOP3B, SNAP91, RHBDD3, EWSR1, CELF2, BRMS1L, BORCS7, ANKRD42, NANOS1, POLG, KREMEN2, INSYN2A, GRIP1, PDGFRA, METTL9, PLEKHM3, NHLRC1, GTF2H2C, DDX27, PRR19, PAFAH1B3, CPPED1, BARHL2,
SSNA1, ANAPC2, PTGFRN, PRRG2, NOSIP, DCP1A, CSTF2T, FOSL2, PRMT6, DUSP16, KBTBD7, DPY19L4, FBXO31, FANCD2, FITM2, KLHL12, JADE1, FOXG1, TRAK2, STRADB, PSMF1, MAT2A, ARL6IP1, RNF135, TBCD,
INVS, INTS12, INPP4B, GSTCD, ERP44, CHRM3, CLEC16A, CCDC124, STMN3, RTTN, KCNE2, SMG5, SLC16A2, WASHC2C, TMEM242, SOCS6, SNX27, CDIPT, ABR, TTI2, IFT70A, ZNF23, MRM3, KLHL25, GLOD4,
DUSP6, SRCAP, SMARCD2, CUL3, STK25, LYPD5, FAM177A1, TBC1D5, ZNF566, BCLAF1, KBTBD6, ZNF461, RBL1, PPIG, TACO1, ST8SIA2, BDNF, BCOR, FYN, ARNT, NFIB, DRG2, SMU1, NOL11, PDAP1,
NOL4L, BUD31, KPTN, ILF2, FEM1B, AKAP8, MAP2K1, CCDC136, METAP1, HIKESHI, CACHD1, TIMM22, MRPL21, IGHMBP2, DSTYK, HNRNPUL2, ZNFX1, EFHD2, WDR36, VPS52, USP30, USP16, TMEM38A, RPS18, FUS,
RNF145, PPIL3, NIF3L1, TEX9, RFX7, DDOST, ZNF181, TLX1, R3HCC1, LHFPL3, CCNT1, ZNF408, TTC4, ARHGAP1, ADORA1, RPS20, FBXL19, SPINDOC, SOCS1, POLR1H, PAMR1, AKNA, FBXO33, CNOT6L, ZNF337,
MITD1, LRP10, IDH3B, HS3ST3B1, FASTKD1, IFT38, ATXN7L3, SATB2, HMGA2, DNAJC10, DHRS4L2, SENP1, RANBP2, LOC102724951, LOC102724843, LOC102724219, CLTC, ANP32CP, TRIAP1, SLC39A3, NDUFC2-KCTD14, NDUFC2, RRP15, ARIH1, ZNF503
